Organism: Danio rerio
Source: Alliance of Genome Resources curated wild-type expression (part 1 of 2)
Aspect: zebrafish anatomy

Genes expressed here (400):
- rspo2: (Pharyngula:Prim-5, RNA in situ) PMID:25448983
- shha: (Pharyngula:Prim-5, RNA in situ) PMID:10976049; (Pharyngula:Prim-5, RNA in situ) PMID:16221725; 26 more
- zp2.6: (Pharyngula:Prim-5, RNA in situ); (Segmentation:26+ somites, RNA in situ); 1 more
- ptmaa: (Pharyngula:Prim-5, RNA in situ) PMID:18351673
- gbx2 (gastrulation brain homeobox 2): (Pharyngula:Prim-5, RNA in situ)
- sb:eu538: (Pharyngula:Prim-5, RNA in situ); (Segmentation:20-25 somites, RNA in situ); 1 more
- cenpw: (Hatching:Long-pec, RNA in situ) PMID:21838932
- hoxd11a: (Pharyngula:Prim-15, RNA in situ) PMID:10821756; (Pharyngula:Prim-5, RNA in situ) PMID:10976049; 11 more
- rmrp: (Hatching:Long-pec, RNA in situ) PMID:31237961
- myclb: (Pharyngula:Prim-5, RNA in situ) PMID:17553562
- iqgap1: (Hatching:Long-pec, RNA in situ) PMID:26286209
- wnt7aa: (Pharyngula:Prim-5, RNA in situ) PMID:16221725
- meis3: (Pharyngula:Prim-15, RNA in situ) PMID:22619390
- wls: (Hatching:Long-pec, RNA in situ) PMID:20652957
- ift80: (Hatching:Long-pec, RNA in situ) PMID:20207966
- hoxd12a: (Hatching:Long-pec, RNA in situ) PMID:10976049; (Pharyngula:Prim-15, RNA in situ) PMID:10518498; 6 more
- crabp2a (cellular retinoic acid binding protein 2, a): (Segmentation:20-25 somites, RNA in situ); (Pharyngula:Prim-5, RNA in situ); 1 more
- atp5mc3b: (Segmentation:26+ somites, RNA in situ); (Pharyngula:Prim-5, RNA in situ); 1 more
- dhx15: (Pharyngula:Prim-5, RNA in situ) PMID:31691804; (Hatching:Long-pec, RNA in situ) PMID:31691804
- pcdh18a: (Pharyngula:Prim-5, RNA in situ) PMID:18468594
- hoxa13b: (Hatching:Long-pec, RNA in situ) PMID:10976049; (Hatching:Long-pec, RNA in situ) PMID:19222565; 11 more
- dnmt3bb.2: (Pharyngula:Prim-25, RNA in situ) PMID:24123478
- col2a1a (collagen, type II, alpha 1a): (Hatching:Long-pec, RNA in situ) PMID:35142342
- sars1: (Pharyngula:Prim-5, RNA in situ) PMID:34872004
- aspm: (Hatching:Long-pec, RNA in situ) PMID:21620798
- nfe2l3: (Hatching:Long-pec, RT-PCR) PMID:24298298; (Pharyngula:Prim-25, RT-PCR) PMID:24298298; 1 more
- ifrd2: (Segmentation:20-25 somites, RNA in situ); (Pharyngula:Prim-5, RNA in situ); 1 more
- znf503 (zinc finger protein 503): (Segmentation:20-25 somites, RNA in situ); (Pharyngula:Prim-5, RNA in situ); 1 more
- pla2g6: (Hatching:Long-pec, RNA in situ) PMID:42196263
- ndrg3a (ndrg family member 3a): (Pharyngula:Prim-5, RNA in situ) PMID:34665878; (Hatching:Long-pec, RNA in situ) PMID:34665878
- farsb: (Segmentation:26+ somites, RNA in situ); (Pharyngula:Prim-5, RNA in situ); 1 more
- hoxa2b: (Pharyngula:Prim-15, RNA in situ) PMID:25255084; (Pharyngula:Prim-25, RNA in situ) PMID:25255084
- gnav1: (Pharyngula:Prim-5, RNA in situ) PMID:38727814
- sumo1: (Hatching:Long-pec, RNA in situ) PMID:19704416
- tshz1: (Pharyngula:Prim-5, RNA in situ) PMID:17035100
- flcn: (Pharyngula:Prim-5, RNA in situ) PMID:27391801
- fzd7a: (Segmentation:26+ somites, RNA in situ); (Pharyngula:Prim-5, RNA in situ); 1 more
- chst11: (Pharyngula:Prim-5, RNA in situ) PMID:19125692
- kcnn1b: (Hatching:Long-pec, RNA in situ) PMID:33728688
- mars1: (Pharyngula:Prim-5, RNA in situ) PMID:34872004
- gsc (goosecoid): (Segmentation:20-25 somites, RNA in situ); (Pharyngula:Prim-5, RNA in situ); 1 more
- pkd1a: (Pharyngula:Prim-25, RNA in situ) PMID:28271061
- yars1: (Pharyngula:Prim-5, RNA in situ) PMID:34872004
- npm3: (Segmentation:20-25 somites, RNA in situ); (Pharyngula:Prim-5, RNA in situ); 1 more
- bmp1a: (Pharyngula:Prim-5, RNA in situ) PMID:16824737
- dnmt1: (Segmentation:20-25 somites, RNA in situ); (Segmentation:26+ somites, RNA in situ); 1 more
- cars1: (Pharyngula:Prim-5, RNA in situ) PMID:34872004
- fgfr3: (Hatching:Long-pec, RNA in situ) PMID:32641982
- ppat: (Segmentation:26+ somites, RNA in situ); (Pharyngula:Prim-5, RNA in situ); 1 more
- bmp5: (Segmentation:26+ somites, RNA in situ); (Pharyngula:Prim-5, RNA in situ); 1 more
- mpp7a: (Pharyngula:Prim-5, RNA in situ) PMID:10446262
- hoxd4a: (Pharyngula:Prim-15, RNA in situ) PMID:25255084; (Pharyngula:Prim-5, RNA in situ); 3 more
- cyp26b1: (Pharyngula:Prim-15, RNA in situ) PMID:15661642; (Pharyngula:Prim-5, RNA in situ) PMID:15661642
- sox9a: (Hatching:Long-pec, RNA in situ) PMID:23913342; (Pharyngula:Prim-5, RNA in situ) PMID:16712834; 2 more
- gli1: (Pharyngula:Prim-25, RNA in situ) PMID:12620981
- mif: (Hatching:Long-pec, RNA in situ) PMID:22210003; (Pharyngula:Prim-25, RNA in situ) PMID:22210003
- itga3b: (Hatching:Long-pec, RNA in situ) PMID:20419147
- pxna: (Hatching:Long-pec, RNA in situ) PMID:27806088
- fgf4: (Pharyngula:Prim-15, RNA in situ) PMID:12810598
- flot2a: (Pharyngula:Prim-15, RNA in situ) PMID:15690489
- mrps27: (Pharyngula:Prim-5, RNA in situ); (Segmentation:20-25 somites, RNA in situ); 1 more
- vcanb: (Hatching:Long-pec, RNA in situ) PMID:36092694
- nrip1b: (Segmentation:20-25 somites, RNA in situ); (Segmentation:26+ somites, RNA in situ); 1 more
- ddx3xa: (Hatching:Long-pec, RNA in situ) PMID:41393511
- ttc27: (Pharyngula:Prim-5, RNA in situ); (Segmentation:20-25 somites, RNA in situ); 1 more
- cdkn1a: (Pharyngula:Prim-25, RNA in situ) PMID:26225764
- sp8a: (Segmentation:20-25 somites, RNA in situ); (Segmentation:26+ somites, RNA in situ); 2 more
- col18a1a: (Hatching:Long-pec, RNA in situ) PMID:19895802
- barx2: (Pharyngula:Prim-15, RNA in situ) PMID:18590717; (Pharyngula:Prim-5, RNA in situ) PMID:18590717
- and2: (Pharyngula:Prim-25, RNA in situ) PMID:20574421; (Hatching:Long-pec, RNA in situ) PMID:20574421
- irx1a: (Pharyngula:Prim-25, RNA in situ) PMID:20408909
- noc3l: (Segmentation:26+ somites, RNA in situ); (Pharyngula:Prim-5, RNA in situ); 1 more
- mecom: (Pharyngula:Prim-15, RNA in situ) PMID:23109401
- slc71a1-1: (Pharyngula:Prim-5, RNA in situ) PMID:36124551
- mycn: (Pharyngula:Prim-5, RNA in situ) PMID:17553562
- pcdh18b: (Pharyngula:Prim-5, RNA in situ) PMID:18415941
- grwd1 (glutamate rich WD repeat containing 1): (Segmentation:26+ somites, RNA in situ); (Pharyngula:Prim-5, RNA in situ); 1 more
- tcf7: (Pharyngula:Prim-5, RNA in situ) PMID:18065431; (Pharyngula:Prim-5, RNA in situ) PMID:24206846; 1 more
- tmem237a: (Hatching:Long-pec, RNA in situ) PMID:22152675
- col6a2: (Pharyngula:Prim-5, RNA in situ) PMID:31882701
- smo: (Pharyngula:Prim-5, RNA in situ) PMID:11493557
- hspa4b: (Hatching:Long-pec, RNA in situ) PMID:21557452
- aimp1a (aminoacyl tRNA synthetase complex interacting multifunctional protein 1a): (Pharyngula:Prim-5, RNA in situ) PMID:34872004
- col11a2: (Hatching:Long-pec, RNA in situ) PMID:19210963
- znf32: (Pharyngula:Prim-5, RNA in situ) PMID:27626680
- naa10: (Pharyngula:Prim-5, RNA in situ) PMID:26251455
- bnip3lb: (Pharyngula:Prim-5, RNA in situ) PMID:21792176
- myod1: (Pharyngula:Prim-15, RNA in situ) PMID:8565839; (Pharyngula:Prim-25, RNA in situ) PMID:8565839; 1 more
- hmgb1b: (Hatching:Long-pec, RNA in situ) PMID:20804857; (Pharyngula:Prim-5, RNA in situ) PMID:20804857
- esf1: (Hatching:Long-pec, RNA in situ) PMID:30073783
- fgfr2 (fibroblast growth factor receptor 2): (Pharyngula:Prim-5, RNA in situ) PMID:16501170; (Hatching:Long-pec, RNA in situ) PMID:20950450; 1 more
- hoxd13a: (Pharyngula:Prim-5, RNA in situ); (Pharyngula:Prim-5, RNA in situ) PMID:18638469; 11 more
- dars1 (aspartyl-tRNA synthetase 1): (Pharyngula:Prim-5, RNA in situ) PMID:34872004
- idh1 (isocitrate dehydrogenase (NADP(+)) 1): (Hatching:Long-pec, RNA in situ) PMID:25778530
- brd2a: (Pharyngula:Prim-5, RNA in situ) PMID:18402692
- med13b: (Pharyngula:Prim-5, RNA in situ) PMID:25137640
- alx4a: (Pharyngula:Prim-5, RNA in situ) PMID:23059813
- spon1b: (Pharyngula:Prim-25, RNA in situ) PMID:9441663
- spry4: (Pharyngula:Prim-5, RNA in situ) PMID:22619390; (Pharyngula:Prim-5, RNA in situ); 3 more
- mbnl2: (Hatching:Long-pec, RNA in situ) PMID:21303839
- snai2: (Segmentation:26+ somites, RNA in situ); (Segmentation:20-25 somites, RNA in situ); 1 more
- chchd10: (Segmentation:20-25 somites, RNA in situ); (Pharyngula:Prim-5, RNA in situ); 1 more
- id:ibd5052: (Pharyngula:Prim-5, RNA in situ)
- im:7145044: (Pharyngula:Prim-5, RNA in situ); (Segmentation:26+ somites, RNA in situ); 1 more
- tbx18 (T-box transcription factor 18): (Segmentation:20-25 somites, RNA in situ); (Pharyngula:Prim-5, RNA in situ); 1 more
- dcc: (Pharyngula:Prim-5, RNA in situ) PMID:16028271
- hoxa5a: (Segmentation:26+ somites, RNA in situ); (Pharyngula:Prim-5, RNA in situ); 1 more
- tshz2: (Pharyngula:Prim-5, RNA in situ) PMID:20108322
- lzts2a: (Hatching:Long-pec, RNA in situ) PMID:22057270
- im:5546437: (Segmentation:20-25 somites, RNA in situ); (Segmentation:26+ somites, RNA in situ); 1 more
- dnmt3bb.3: (Pharyngula:Prim-25, RNA in situ) PMID:24123478
- nsmce4a (NSE4A component of SMC5/6 complex): (Pharyngula:Prim-5, RNA in situ); (Segmentation:20-25 somites, RNA in situ); 1 more
- bin1b (bridging integrator 1b): (Hatching:Long-pec, RNA in situ) PMID:24549043
- bmp4: (Segmentation:20-25 somites, RNA in situ); (Segmentation:26+ somites, RNA in situ); 5 more
- tcf4 (transcription factor 4): (Pharyngula:Prim-25, RNA in situ) PMID:24206846
- hmgb2b: (Hatching:Long-pec, RNA in situ) PMID:20804857
- nsfb: (Pharyngula:Prim-5, RNA in situ) PMID:26618645
- bmp7b: (Pharyngula:Prim-5, RNA in situ) PMID:18602348
- mllt3: (Hatching:Long-pec, RNA in situ) PMID:35429189
- pi4k2b: (Pharyngula:Prim-5, RNA in situ) PMID:24206846
- cdh2: (Hatching:Long-pec, immunohistochemistry) PMID:14648850; (Pharyngula:High-pec, RNA in situ) PMID:14648850; 3 more
- fgf10a: (Pharyngula:Prim-25, RNA in situ) PMID:12399308; (Pharyngula:Prim-5, RNA in situ) PMID:17942484; 22 more
- hspa4a: (Hatching:Long-pec, RNA in situ) PMID:21557452
- sox10: (Hatching:Long-pec, RNA in situ) PMID:37239446
- slc2a10: (Hatching:Long-pec, RNA in situ) PMID:21553381
- mir140: (Hatching:Long-pec, RNA in situ) PMID:21288128
- ptx3a: (Segmentation:26+ somites, RNA in situ); (Segmentation:20-25 somites, RNA in situ); 1 more
- wnt3a: (Pharyngula:Prim-5, RNA in situ) PMID:16221725
- irx4a (iroquois homeobox 4a): (Pharyngula:Prim-25, RNA in situ) PMID:20408909
- mical3a: (Hatching:Long-pec, RNA in situ) PMID:21035094
- adi1: (Pharyngula:Prim-5, RNA in situ); (Segmentation:26+ somites, RNA in situ); 1 more
- gars1: (Pharyngula:Prim-5, RNA in situ) PMID:34872004
- tomm40l: (Segmentation:20-25 somites, RNA in situ); (Pharyngula:Prim-5, RNA in situ); 1 more
- hoxa11b: (Pharyngula:Prim-15, RNA in situ) PMID:10518498; (Pharyngula:Prim-15, RNA in situ) PMID:18638469; 4 more
- prdm1a: (Hatching:Long-pec, RNA in situ) PMID:19777590; (Pharyngula:High-pec, RNA in situ) PMID:19777590; 9 more
- wfikkn2a: (Hatching:Long-pec, RNA in situ) PMID:22937083
- msx3 (muscle segment homeobox 3): (Pharyngula:Prim-5, RNA in situ) PMID:16712834; (Pharyngula:Prim-5, RNA in situ) PMID:10415343; 5 more
- rtknb: (Segmentation:26+ somites, RNA in situ); (Pharyngula:Prim-5, RNA in situ); 1 more
- lrrc8ab: (Hatching:Long-pec, RNA in situ) PMID:31941702
- smad9: (Segmentation:26+ somites, RNA in situ); (Pharyngula:Prim-5, RNA in situ); 1 more
- hand2: (Pharyngula:Prim-25, RNA in situ) PMID:22619390; (Pharyngula:Prim-25, RNA in situ) PMID:25255084; 12 more
- meis1a: (Pharyngula:Prim-5, RNA in situ); (Segmentation:20-25 somites, RNA in situ); 1 more
- cdh1 (cadherin 1, type 1, E-cadherin (epithelial)): (Pharyngula:Prim-25, RNA in situ) PMID:14648850; (Hatching:Long-pec, RNA in situ) PMID:14648850
- meis1b: (Pharyngula:Prim-5, RNA in situ) PMID:11684652
- wu:fb39a06 (wu:fb39a06): (Pharyngula:Prim-5, RNA in situ)
- snip1: (Pharyngula:Prim-15, RNA in situ) PMID:21831412
- notch2: (Pharyngula:Prim-5, RNA in situ); (Segmentation:20-25 somites, RNA in situ); 1 more
- dlx3b: (Pharyngula:Prim-15, RNA in situ)
- cnp: (Segmentation:20-25 somites, RNA in situ); (Pharyngula:Prim-5, RNA in situ); 1 more
- shroom4: (Hatching:Long-pec, RNA in situ) PMID:36379543
- bcam: (Segmentation:20-25 somites, RNA in situ); (Pharyngula:Prim-5, RNA in situ); 1 more
- cpa6: (Pharyngula:High-pec, RNA in situ) PMID:20885977; (Hatching:Long-pec, RNA in situ) PMID:20885977
- pabpc1a: (Pharyngula:Prim-5, RNA in situ)
- anos1b: (Hatching:Long-pec, RNA in situ) PMID:10585565
- glis3: (Pharyngula:Prim-5, RNA in situ) PMID:30555422
- pdlim7: (Pharyngula:Prim-15, RNA in situ) PMID:19895804
- mef2ca: (Hatching:Long-pec, RNA in situ) PMID:20652955
- ptmab: (Pharyngula:Prim-5, RNA in situ) PMID:18351673
- mycla: (Pharyngula:Prim-5, RNA in situ) PMID:17553562
- osr2: (Hatching:Long-pec, RNA in situ) PMID:22129829
- cbx4: (Hatching:Long-pec, RNA in situ) PMID:32230868
- ndrg3b: (Hatching:Long-pec, RNA in situ) PMID:34665878
- exosc4: (Pharyngula:Prim-5, RNA in situ); (Segmentation:26+ somites, RNA in situ); 1 more
- septin10: (Hatching:Long-pec, RNA in situ) PMID:39672481
- cdon: (Segmentation:26+ somites, RNA in situ); (Segmentation:20-25 somites, RNA in situ); 1 more
- sap30l: (Hatching:Long-pec, RNA in situ) PMID:22821512; (Pharyngula:Prim-25, RNA in situ) PMID:22821512
- rrs1: (Segmentation:20-25 somites, RNA in situ); (Segmentation:26+ somites, RNA in situ); 1 more
- hmgb3a: (Hatching:Long-pec, RNA in situ) PMID:20804857; (Pharyngula:Prim-5, RNA in situ) PMID:20804857
- prtga: (Pharyngula:Prim-5, RNA in situ) PMID:16881056; (Pharyngula:Prim-15, RNA in situ) PMID:16881056
- zfp36l1a: (Segmentation:20-25 somites, RNA in situ); (Pharyngula:Prim-5, RNA in situ); 1 more
- junbb: (Segmentation:26+ somites, RNA in situ); (Pharyngula:Prim-5, RNA in situ); 1 more
- septin12: (Hatching:Long-pec, RNA in situ) PMID:39672481
- dacha: (Pharyngula:Prim-5, RNA in situ) PMID:11850192; (Hatching:Long-pec, RNA in situ) PMID:11850192
- eprs1: (Pharyngula:Prim-5, RNA in situ) PMID:34872004
- atp11c: (Hatching:Long-pec, RNA in situ) PMID:32344036
- tufm: (Segmentation:20-25 somites, RNA in situ); (Segmentation:26+ somites, RNA in situ); 1 more
- nap1l1: (Pharyngula:Prim-5, RNA in situ) PMID:31669493; (Pharyngula:Prim-5, RNA in situ); 2 more
- mmp15b (matrix metallopeptidase 15b): (Pharyngula:Prim-5, RNA in situ) PMID:22684036
- slit3: (Segmentation:26+ somites, RNA in situ); (Pharyngula:Prim-5, RNA in situ); 2 more
- btg3: (Segmentation:20-25 somites, RNA in situ); (Segmentation:26+ somites, RNA in situ); 1 more
- npm1a: (Pharyngula:Prim-5, RNA in situ); (Segmentation:20-25 somites, RNA in situ); 1 more
- popdc2: (Hatching:Long-pec, RNA in situ) PMID:22290329
- mycb (MYC proto-oncogene, bHLH transcription factor b): (Pharyngula:Prim-5, RNA in situ) PMID:17553562
- ptch2: (Pharyngula:Prim-25, RNA in situ) PMID:25255084; (Hatching:Long-pec, RNA in situ) PMID:10976049; 7 more
- sulf1: (Hatching:Long-pec, RNA in situ) PMID:20981828
- myog: (Hatching:Long-pec, RNA in situ) PMID:31287821
- ctsk: (Segmentation:20-25 somites, RNA in situ); (Hatching:Long-pec, RNA in situ) PMID:24567948; 3 more
- ezh1: (Hatching:Long-pec, RNA in situ) PMID:30867490
- ezh2: (Hatching:Long-pec, RNA in situ) PMID:32230868; (Hatching:Long-pec, RNA in situ) PMID:30867490
- col6a3: (Pharyngula:Prim-5, RNA in situ) PMID:31882701
- sox9b: (Pharyngula:Prim-15, RNA in situ) PMID:22719264; (Hatching:Long-pec, RNA in situ) PMID:22537488; 2 more
- hmgb1a: (Pharyngula:Prim-5, RNA in situ) PMID:20804857; (Hatching:Long-pec, RNA in situ) PMID:20804857
- rpl18: (Hatching:Long-pec, RNA in situ) PMID:32075953
- rbfox2 (RNA binding fox-1 homolog 2): (Pharyngula:Prim-25, RNA in situ) PMID:21925157
- uba2: (Pharyngula:Prim-15, RNA in situ) PMID:34040189
- nop58: (Pharyngula:Prim-5, RNA in situ); (Segmentation:20-25 somites, RNA in situ); 1 more
- lrrc17: (Segmentation:26+ somites, RNA in situ); (Segmentation:20-25 somites, RNA in situ); 1 more
- tbc1d8b: (Pharyngula:Prim-5, RNA in situ) PMID:30661770
- gstm.1: (Segmentation:20-25 somites, RNA in situ); (Segmentation:26+ somites, RNA in situ); 1 more
- nars1: (Pharyngula:Prim-5, RNA in situ) PMID:34872004
- tmem237b: (Hatching:Long-pec, RNA in situ) PMID:22152675
- dlx2a: (Pharyngula:Prim-15, RNA in situ) PMID:16501170; (Pharyngula:Prim-15, RNA in situ) PMID:12810598; 3 more
- shox: (Pharyngula:Prim-5, RNA in situ) PMID:25483930; (Hatching:Long-pec, RNA in situ) PMID:25483930
- jam2a: (Pharyngula:Prim-5, RNA in situ) PMID:26370768
- irx2a: (Pharyngula:Prim-25, RNA in situ) PMID:20408909
- vav2: (Hatching:Long-pec, RNA in situ) PMID:33545089
- wfikkn2b: (Hatching:Long-pec, RNA in situ) PMID:22937083
- tshz3b: (Pharyngula:Prim-5, RNA in situ) PMID:21714061
- ephb4b: (Segmentation:26+ somites, RNA in situ); (Pharyngula:Prim-5, RNA in situ); 1 more
- sumo3a (small ubiquitin like modifier 3a): (Hatching:Long-pec, RNA in situ) PMID:19704416
- hoxa9b: (Hatching:Long-pec, RNA in situ) PMID:10976049; (Pharyngula:Prim-15, RNA in situ) PMID:22619390; 5 more
- selenon: (Pharyngula:Prim-5, RNA in situ); (Segmentation:26+ somites, RNA in situ); 1 more
- tsku: (Pharyngula:Prim-5, RNA in situ); (Segmentation:26+ somites, RNA in situ); 1 more
- gle1: (Hatching:Long-pec, RNA in situ) PMID:22357925
- nup62l: (Hatching:Long-pec, RNA in situ) PMID:25605329
- etv4: (Pharyngula:Prim-15, RNA in situ) PMID:12810598; (Segmentation:20-25 somites, RNA in situ); 10 more
- hoxc1a: (Segmentation:20-25 somites, RNA in situ); (Segmentation:26+ somites, RNA in situ); 3 more

Structure: pectoral fin bud
Fin bud that develops into the pectoral fin.
Identifier: ZFA:0000141
Synonyms: pectoral fin buds
Parent terms: is a anatomical entity; is a fin bud
Child terms with annotated genes: apical ectodermal ridge pectoral fin bud (61); mesoderm pectoral fin bud (12); fin fold pectoral fin bud (67)
